# regulation of T cell activation

Organism: Bos taurus
Source: Gene Ontology annotations
Aspect: biological process
Evidence codes: IBA biological aspect of ancestor; IEA electronic annotation

Any process that modulates the frequency, rate or extent of T cell activation.

Genes annotated directly (2):
- LAT (linker for activation of T cells): involved in, IBA
- SIT1 (signaling threshold regulating transmembrane adaptor 1): involved in, IEA; IBA

Genes annotated directly: involved in, IEA (6):
- CCL5 (C-C motif chemokine ligand 5)
- CD4 (CD4 molecule)
- PAG1 (phosphoprotein membrane anchor with glycosphingolipid microdomains 1)
- JAK3 (Janus kinase 3)
- HHLA2 (HHLA2 member of B7 family)
- SPN (sialophorin)

Further genes annotated to more specific terms (166):
A0A3Q1LT19 ABL1 AGER AIF1 AMBRA1 ANXA1 ARG1 ARG2 ASCL2 B2M BCL6 BMI1 BMP4 BOLA-DMB BOLA-DOA BOLA-DQA2 BOLA-DQB1 BOLA-DRA BOLA-DRB2 BOLA-DRB3 BRD2 CARD11 CAV1 CBLB CCDC88B
CD27 CD274 CD276 CD28 CD3E CD40LG CD47 CD5 CD6 CD69 CD80 CD81 CEBPB CLPTM1 CSK CTLA4 CYRIB DAPL1 DLG5 DOCK8 DPP4 DUSP10 EP300 F1MUR8 FADD
FBXO38 FCHO1 FGL1 FOXJ1 FOXO3 FOXP3 FYN G5E5T5 GATA3 GLI3 GLMN GPNMB HSPD1 HSPH1 ICOS ICOSLG IGF1 IGF2 IGFBP2 IHH IL12A IL12B IL12RB1 IL15 IL1A
IL1B IL21 IL23A IL27 IL2RA IL4 IL4I1 IL6 IL6ST IL7 ILDR2 IRF1 JAK2 KAT5 KCNK18 LAG3 LAPTM5 LAX1 LCK LEP LGALS9 LOC507201 LOC615045 LOXL3 MAPK8IP1
NCKAP1L NFKBIZ NKAP NLRP3 NOD2 PCK1 PDCD1 PDCD1LG2 PIK3R6 PLA2G2D3 PLA2G5 PPP3CA PRELID1 PRKAR1A PTPN22 PTPRC PYCARD RAG1 RASAL3 RASGRP1 RC3H1 RC3H2 RHOA RHOH RIPK3
RIPOR2 SART1 SCRIB SDC4 SH3RF1 SHH SIRPA SMAD7 SOCS1 SOCS5 SOX12 STAT5A STAT5B TBX21 TFRC TGFB1 TIGIT TIPE2 TMEM131L TMIGD2 TNFRSF13C TNFRSF21 TNFSF11 TNFSF14 TNFSF4
TNFSF9 TRAF6 TWSG1 TYK2 UFL1 VAV1 VNN1 VSIG4 VSIR VTCN1 XBP1 ZAP70 ZBTB1 ZC3H12A ZC3H8 ZP3

Identifier: GO:0050863
Synonyms: regulation of T lymphocyte activation; regulation of T-cell activation; regulation of T-lymphocyte activation
Parent terms: is a regulation of lymphocyte activation
Regulates: regulates T cell activation
Child terms with annotated genes: regulation of T cell proliferation (85); regulation of T cell differentiation (61); regulation of alpha-beta T cell activation (43); regulation of gamma-delta T cell activation (2); negative regulation of T cell activation (60); positive regulation of T cell activation (113); regulation of memory T cell activation (1); regulation of T cell activation via T cell receptor contact with antigen bound to MHC molecule on antigen presenting cell (2)
